Disease: granular corneal dystrophy 2
Species: Homo sapiens
Database: Rat Genome Database disease ontology annotations
Description: An corneal granular dystrophy that is characterized by recurrent erosions and stellate or thorn-like opacification located in the cornea, hyaline and amyloid deposits in the stroma, and progressive vision loss later in life, and has material basis in autosomal dominant inheritance of mutation of transforming growth factor beta-induced gene on chromosome 5q31.1, which encodes keratoepithelin. Abnormalities lead to increased hyaline and amyloid protein deposition and disruption of the corneal surface.
Identifier: DOID:0060444
Synonyms: ACD; Avellino corneal dystrophy; CDA; CGD2; combined granular-lattice corneal dystrophies; combined granular-lattice corneal dystrophy
Parent terms: is a granular corneal dystrophy
Evidence codes: EXP inferred from experiment; IAGP association of genotype and phenotype

Genes annotated directly (1):
- TGFBI (transforming growth factor beta induced): EXP from CTD; IAGP from OMIM; IAGP from ClinVar PMID:11923233; 1 more
